Organism: Drosophila melanogaster
Source: GTRD 18.06 (part 3 of 3)
Method: at least one ChIP-seq meta-cluster of the factor in the promoter, -1000 to +100 bp from the transcription start site

Bound genes, continued:
CSN7, CG44428, CG8414, CG8635, Sdr, Vps16A, Pdf, Egm, CG5726, Acox3, CG32313, lncRNA:CR45632, alpha-Cat, byn, SelG, ACC, bond, Sin1, TAF1C-like, Cpsf73, dnk, mtt, lncRNA:CR44895, CG44406, BCL7-like,
CR42838, CG12547, CG7745, CG42663, CG12991, CG8170, wek, soti, CadN2, snoRNA:Or-CD11b, DIP1, CG15386, vih, snoRNA:Psi28S-1153, Reepl1, AOX3, CG15111, Akt, stumps, asRNA:CR46070, mt:ATPase8, Nak, CG31102, VhaPPA1-1, CG9175,
lncRNA:CR45237, CR43671, CG7453, cutlet, Snr1, snoRNA:U49:66Db, tey, PolQ, FoxK, CG7724, CG31915, Bdbt, CG1677, ens, CG17065, CG5953, rictor, CG6168, lncRNA:CR32368, lncRNA:CR44440, tRNA:Glu-TTC-1-2, l(3)87Df, CG13154, CG31776, tRNA:Thr-CGT-1-2,
mRpS33, Irk1, tRNA:Asn-GTT-1-2, CG9003, FBgn0031821, CG7457, CG13531, asRNA:CR43481, Acat1, CG7800, Cbp20, CG12025, eIF3f1, Rbsn-5, CG2017, S6kII, His2Av, Cpr30F, Stim, CG8441, CG30383, eya, pre-mod(mdg4)-O, Smyd4-3, lncRNA:CR44496,
lncRNA:CR46041, Rfx, mRpS28, Try29F, CG14455, lncRNA:acal, brwl, alc, CG32473, Ets65A, CG32755, CG9784, TSG101, asRNA:CR44849, egg, asRNA:CR45600, CG42697, FAM21, SelT, CG5265, Atg8b, ema, CG6051, CG5828, Eglp4,
hd, Cul2, Arp1, beta-PheRS, Sry-alpha, CG15465, EMC7, TppII, CG15643, mRpS16, snf, CG34136, pros, Mink, ATPsyngamma, CG7565, hpRNA:CR46342, alpha-Est2, Ref1, Kdm5, Caf1-55, lncRNA:CR44730, gt, Hml, Pld3,
yrt, lncRNA:CR45609, qm, mrj, Eaf6, Arfip, snoRNA:Psi28S-2622, mRpL48, Npc2g, asRNA:CR45350, CG3184, CG12012, unc-13, lncRNA:CR45183, Nemp, lncRNA:sphinx, Arts, GrlHz, dbo, Ncc69, JTBR, CG45218, CG30037, Adat1, CG2691,
pippin, CG13229, CG11149, CG30183, sw, Rm62, Tusp, CG43246, HmgZ, l(1)G0289, Lrch, Ak3, nom, KdelR, Mon1, CG45049, fok, Ccp84Ag, Rep, bc10, CG14082, Mmp2, Gasz, CG13430, GAPcenA,
snoRNA:CG32479-b, fw, NO66, CG1440, cpa, E(Pc), oys, CG9416, Cdc27, lncRNA:CR32773, Dcp-1, CG10914, CG2656, lncRNA:CR45901, Taz, CG14830, CG10301, Prx6a, sun, LSm3, asRNA:CR45481, Eip74EF, snoRNA:Psi18S-110, CG32846, CG4783,
pygo, HSPC300, CG8036, EMC4, lncRNA:CR44410, FBgn0086047, CG34355, CG10919, cup, CG13223, lncRNA:CR44149, lncRNA:CR44552, CG30338, CG8630, Cmtr1, lncRNA:CR44654, asRNA:CR46129, galla-1, CG12016, CG42711, Gk2, mtd, Mgat3, aurA, CG12560,
mt:tRNA:His-GTG, cactin, CG4374, Cpr51A, lace, ergic53, tna, CG3815, CG1907, ninaG, PIG-K, CG3448, CG17738, CkIalpha, CG6454, Cipc, FBgn0035987, mRpL17, EMC10, Or22a, Asx, usp, RyR, CG14683, CG8476,
CG12605, Ing5, CG34054, ttk, CG10226, DIP-eta, Pburs, sced, CG2162, dup, Sik3, tRNA:Asn-GTT-1-4, lncRNA:CR42719, S, Akr1B, GstD2, Gr89a, Droj2, Adck1, dbr, Edem2, Npc1a, CG34367, CG5390, CG5768,
tRNA:Glu-TTC-1-1, Octbeta3R, or, CG43850, CG32262, lncRNA:CR44758, lncRNA:CR45902, lectin-22C, cib, Ire1, scra, Urm1, Rab5, Hexo2, GC1, Clic, pgc, lncRNA:CR44567, RpS10a, Lkb1, Sec3, CCT7, lncRNA:CR43498, CG9393, d4,
CG30105, CG16721, Polr3H, mtSSB, CG16865, r, Scox, exu, Rev1, lncRNA:CR44330, trx, Socs36E, tRNA:Phe-GAA-1-4, run, lncRNA:CR43769, CG9114, retm, lncRNA:CR45472, Hip1, Schip1, Pfdn4, Rbf, CG2321, ND-20, Spn27A,
asRNA:CR43877, CG15107, Doc3, pdm2, lbm, l(2)k09913, Syn1, pre-mod(mdg4)-P, sina, CG9752, KLHL18, CG6621, Polr1B, vri, CG4751, cnc, Rab8, CG13606, GLaz, Fs, Oatp30B, lncRNA:CR45187, Polr3K, Cyfip, CG7011,
CG10973, Hr39, Stam, Nup107, exp, E(var)3-9, uncNacbeta, mir-4910, Sox21b, lncRNA:CR44885, mt:ND4, AP-2mu, Lamp1, Ugt36A1, mtgo, CG8298, CG14764, qkr58E-2, Ythdf, CG9016, CG8155, CG7741, ND-ACP, CG12395, fu,
CG3638, CG33493, CG9915, CG30486, Iris, frtz, ec, Torsin, Ltn1, ckn, IntS2, CG3119, mt:tRNA:Asp-GTC, Pex14, asRNA:CR11538, Myo95E, kek5, Rab14, CG17574, CG11672, Ctu1, CG14829, CG31784, gudu, FBgn0086037,
CG31371, PIG-O, MFS3, CG17752, MED22, CG9215, Kal1, Rab35, Srp72, Rpt6R, mir-2282, lncRNA:CR45819, Ir60e, CG12992, lncRNA:cherub, asRNA:CR46038, mRpS26, CG2519, z, CNPYb, lncRNA:CR45750, pnt, l(3)07882, Jwa, His1:CG33804,
CG3847, Rpp20, tou, CG34199, CG31717, lncRNA:CR44078, CG6962, CG13113, CSN5, Cpr65Ay, CG33453, GstE13, Ddc, Gnptab, asRNA:CR42743, ssp3, bur, mir-312, VGAT, snoRNA:Psi18S-1347a, CG33308, Megf8, Rlb1, Tsp26A, lncRNA:CR46090,
TBPH, FBgn0261353, CCT5, CG33110, lncRNA:CR44855, SdhC, lncRNA:CR45424, CG3156, CG34231, gol, tau, Wdr24, HP1D3csd, pre-mod(mdg4)-J, Itgbn, ALiX, M1BP, mbc, Dim1, qtc, CG5653, CG16854, raw, qkr54B, eIF3j,
CG17224, ro, snoRNA:2R:9445410, mir-3642, gw, Mdh1, Wdr92, Map205, nsl1, nonA-l, tRNA:Lys-CTT-2-1Psi, Sps2, CG4101, Ktl, CG4957, RagC-D, asRNA:CR44653, rdgB, nab, CG16903, CG9727, CG13369, mir-308, CG7789, CG30291,
CG7945, Akap200, shf, CG7208, CG31259, hdm, ASPP, tRNA:Arg-ACG-1-10, Clc, CG42233, Ice2, puc, asRNA:CR43426, CG7639, CG9286, uif, Ubc7, Tbc1d15-17, lncRNA:CR44299, RpL38, lncRNA:CR45404, Trc8, Buffy, fln, Ugt316A1,
asRNA:CR45620, RpL34a, lncRNA:CR45721, Sfp53D, tRNA:Pro-TGG-1-1, mir-961, rut, CG42263, RpS15Ab, Alh, CG13667, ArfGAP1, SdhB, Map60, fkh, CG3857, gl, CG16710, Phb2, CG12010, asRNA:CR45135, asRNA:CR43463, asRNA:CR43468, CG32599, CG12236,
Surf6, Rab26, CG14711, Doc2, CG13640, CG31473, CG12861, lncRNA:TS16, Prosbeta2, thoc5, Ir48b, Adk3, mt:tRNA:Ser-TGA, Pgi, ND-B15, mbl, CG9503, PTPMT1, CG8128, CG8306, mir-4911, CG9747, mir-4986, CG32299, CG34315,
asRNA:CR44321, yip2, CG14903, ThrRS, lncRNA:CR43945, CG15312, CG7744, CG14312, CG10949, Gbp1, Acbp3, CG7101, CG5746, CG12065, RpL15, RpS20, MsR1, CG2921, CG9875, lncRNA:CR45473, CRAT, wde, CG14613, RabGGTa, pnut,
ReepB, GluClalpha, Exd2, CG11141, asRNA:CR45828, lncRNA:CR43493, Meics, mthl14, aralar1, Hel89B, lncRNA:CR44919, Spn77Ba, Cdk8, CG17598, U2af38, Dpck, pre-mod(mdg4)-V, Br140, Sas-4, Sugb, Klp10A, CG5758, MED15, TfIIEalpha, CG14435,
Taf6, cac, CG5554, TBC1d7, MTA1-like, GstD4, Pldn, Diap1, Remo, Obp56b, Smyd5, dah, CG34205, mtDNA-helicase, RpL19, CG32022, levy, lncRNA:CR45267, Srrm234, CG13088, lambdaTry, Wwox, lov, CG12241, mge,
CG3961, lncRNA:CR46009, MED17, CG13117, lncRNA:CR42549, CG44838, Asator, CG33090, beg, Cngl, snoRNA:Me18S-U1356a, Dhps, asRNA:CR44291, CG2926, Upf1, eve, lncRNA:CR44519, CG7420, CG42675, cad, CG31465, asRNA:CR44962, CG13339, Cpr49Aa, boi,
lncRNA:CR45304, SP1173, pk, snoRNA:Psi28S-2648, RhoGAP54D, CG10466, UBL3, lncRNA:CR45364, CG6885, CG13850, MEP-1, Rad1, rhi, CG32971, CG34393, CG14073, CG2604, Tmtc3, babos, lncRNA:CR44665, mir-9374, MME1, lectin-24Db, CG15617, CG10283,
CG12567, lncRNA:CR42862, FBgn0259917, Msp300, CG10749, CG31121, Gorab, Ephrin, CG15356, Sec24CD, CG5068, lncRNA:CR45668, Cph, Adck5, CG14696, Ank2, lncRNA:CR32218, Tsen15, tweek, CG32095, CG3500, Mettl3, CG32170, mir-11182, CG30015,
CG10859, CG6420, ldd, CG2993, FBgn0034496, Su(var)3-3, mt:tRNA:Ala-TGC, ACXE, CG30392, Sec61beta, Stlk, moi, Snx16, Roc2, CG4896, asRNA:CR44818, asRNA:CR45518, CG7627, SF1, Tob, Myo10A, SmB, Elp4, Svip, CG42564,
CG5567, BRWD3, CG12948, fy, CG13737, prod, CG14130, CG31800, mib1, CG34426, CG17230, SNRPG, Rbm13, VGlut, CG12278, CG13842, mt:tRNA:Gln-TTG, CG11369, CG12325, NC2alpha, CG15611, CG13893, lncRNA:CR43282, Maf1, Drsl6,
mof, ball, dob, CG12945, PGAP2, FBgn0021818, tRNA:Lys-TTT-2-1, Eip63E, CG10175, CG33969, CG43237, CG4984, lncRNA:CR44717, asRNA:CR44368, CG7742, CG7766, Hydr1, AP-1sigma, Irc, axo, CG4646, CG32243, zetaCOP, Naa20A, CG9394,
Chchd3, CG18327, Unr, CG11970, tRNA:Asn-GTT-1-3, CYLD, hb, jeb, mir-313, Fcp3C, CG2938, CG12075, CG1271, l(2)k14505, CG7920, Sara, CG6607, CG1640, tRNA:Val-AAC-2-1, lncRNA:CR43904, Prosbeta1, CG7484, Pdhb, CG10444, Kmn2,
mir-4978, CG17768, lncRNA:CR43958, tRNA:Ile-AAT-1-6, RpS14b, Sting, CG9263, Frl, lncRNA:CR46259, lncRNA:CR45399, CG5112, mt:ATPase6, CG10669, Trf4-1, CG14223, 14-3-3epsilon, elfless, lncRNA:TS9, Taf1, CG7600, Srlp, CG42676, CG18190, Naxe, mip130,
Rad17, Lst, Mps1, Kpc1, CG11586, pxb, Mat1, CG3436, CG10494, Gr5a, CG9743, tRNA:Gly-GCC-1-3, asRNA:CR44019, CG9030, DIP2, Ir94d, Gyf, CG7747, ckd, Sfp24F, CG15914, CG33981, CG11050, mfr, CG44286,
lncRNA:CR44084, p47, beat-Vb, Ada2a, CG18178, Grip84, jagn, CG9346, Ide, ND-B14.5AL, Prosbeta7, dpa, CG15387, lncRNA:CR44461, RhoGAP19D, l(2)37Bb, rl, Nup154, snoRNA:U14:30Eb, PNPase, CG10931, Tsen34, CG7857, dar1, CG10638,
CG17660, zormin, CG4511, CG10035, RanBP3, Stt3B, Nacalpha, lncRNA:CR44280, ERp44, mir-3643, brat, Acf, alpha-Est9, Poxn, rhea, Wdr62, CR43142, ebd2, Cht5, sub, ATP6AP2, CG8568, sloth2, Gr98b, l(2)k01209,
tRNA:Gln-CTG-2-2, sona, CG13228, Orc2, nAChRbeta3, robo2, CG3702, yki, tal-1A, Pp1-87B, Cdc16, Ccdc114, dpr1, lncRNA:CR46204, CG34038, Tcs1, CG10011, lncRNA:CR42746, tutl, IM18, CG7329, CG32301, Dora, PGAP5, Diap2,
Cka, Amun, mRpL22, CG11456, Duox, PolA1, kappaTry, CG3335, CG5334, Hsf, Desat1, Cbp80, CG11857, CG32486, CG7215, modSP, CG6923, CG4570, rho-7, mt:lrRNA, fz3, eIF5B, lncRNA:CR45475, Tak1, Rop,
Xe7, lncRNA:CR45940, lncRNA:CR43258, Mes2, Hil, CG6659, tRNA:Gly-GCC-1-1, chn, VhaM9.7-b, Taf13, Jhbp3, Eip75B, lncRNA:CR43306, Rtca, Fancm, asRNA:CR44020, asRNA:CR45028, tRNA:Ile-TAT-1-1, CG14275, Gclm, Adar, CG42813, lncRNA:CR44682, Tim9a, Nt5c,
tRNA:Arg-TCG-2-4, CG15456, Cdk2, CG14647, rho, mdlc, asRNA:CR43957, CG3494, CG43897, Ge-1, CG30480, GMF, Polr2K, asRNA:CR45056, CG43106, Cat, lncRNA:CR45117, Bruce, CG34133, Gtpx, CG9008, Ugt35E2, Smg6, KCNQ, Atg14,
und, CG16753, mir-962, Stat92E, lute, GstD1, CG17059, UGP, UbcE2H, CG33783, CG8617, lncRNA:CR43917, mthl2, CG46314, Reg-5, snoRNA:lola-b, CG15514, CG13784, lva, CG7564, NP15.6, Aplip1, Mfap1, Ypel, Sod2,
CG7656, Mccc2, RNaseZ, lncRNA:CR44678, ras, GlcAT-S, sunn, Hmgs, FoxL1, CG5114, CG31404, Rpt3R, Mtap, dpn, stck, ftz, CAHbeta, CG34375, Vha36-2, mAcon1, mfrn, Lipt2, CG13074, rdgA, MRP,
mei-218, Sirt7, lncRNA:CR45245, mahj, Ir60a, mRpL20, FBgn0027341, CG11362, CG11162, CG32195, cv-2, ND-PDSW, Arp5, Prp39, CG34384, Tbce, lncRNA:CR45659, CG10866, Gs2, Nlp, ctp, FBgn0038035, CG12607, galla-2, wdb,
MnM, GABPI, CG4914, Vps53, Aef1, Dd, DEF8, squ, IntS8, Srp54k, CG40045, CG8405, CG3548, CG31522, RpS28-like, CG2061, Srpk79D, Vps13B, CG9328, rdgC, mus81, Fkbp39, Lsm12a, Fhos, lncRNA:CR46268,
Nsun2, CG16853, tw, sut1, Mcm2, CG2202, Tengl3, exd, Cyp6a19, Acsx1R, Sp1, l(3)05822, dally, Obp56a, CG31098, Bub3, CG14132, ArgRS, AstC-R2, Pop5, lncRNA:CR43960, RpS5a, snoRNA:Psi18S-1377e, Ipo9, Appl,
inv, Tfb5, CG15347, lncRNA:CR43983, Arp10, SmD3, CG10341, SsRbeta, snoRNA:Psi18S-1389a, CG13123, SH3PX1, sba, AP-2alpha, TyrRS, CG31223, Sec20, CG3253, CG8314, dati, RpS27, ECSIT, LTV1, Vps4, FBgn0260441, CG12379,
mir-2489, B-H2, Csp, FBgn0265185, asRNA:CR45137, sea, Vps24, FBgn0029899, Nf-YC, Neb-cGP, CG14995, eRF3, me31B, FBgn0259979, Pka-R2, JhI-21, CheA56a, bai, Vm32E, Ccs, CG8501, FASN1, Orc6, CstF64, CG13380,
CG30428, Pdk1, CG7991, IntS9, lncRNA:CR45566, Ubr1, mspo, Rab3-GAP, CG8188, Taf3, her, PRL-1, Nmt, CG5235, rux, CG15439, CG15432, FBXO11, Eip63F-1, Drgx, CG42525, pnr, CG30414, CR31427, CG8814,
ATP8A, GCS2alpha, mt:tRNA:Cys-GCA, RpL13A, Axn, CG42238, Osi21, CG3719, CG3907, Kap3, lncRNA:CR44594, lncRNA:CR43656, CG6686, comm2, mRpL52, CG3309, CG14102, Lint-O, CG17734, CG9673, CG3434, Trxr1, lncRNA:CR45697, FBgn0038639, asRNA:CR45686,
Topors, CG9801, nSMase, CG15117, Fgop2, Spx, Dll, hemo, CG1463, CG9630, Liprin-gamma, Amnionless, Tim9b, if, CG42516, CG10959, Gprk2, Prp19, CG14253, cmpy, BCAS2, Usp15-31, Osi9, lncRNA:CR45755, Fkbp59,
CG34296, Ciao1, spirit, CG6843, asRNA:CR31429, sm, CG3065, eIF3i, CG4294, galectin, Gem3, Ir48a, RpL36A, CG17219, lmgA, CG31637, jb, ERp60, CG31872, chic, sano, CG6961, spidey, CG6847, stj,
Uev1A, Fatp2, Mul1, CG8289, CG33640, lncRNA:CR43918, CG11413, Ppat-Dpck, CG4440, CG9951, CG31917, Hgsnat, Idi, FBgn0259705, Fak, RhoU, Ser, CG7239, CG40006, CG14085, Nt5a, rib, Usp39, CG5961, CG2218,
ng3, Cox11, CG13116, CG42375, Tpi, CG10214, alpha-Est8, CG14257, MED10, CG13126, E(spl)mdelta-HLH, mTTF, CG1571, CG30427, RpL9, CG45086, lncRNA:CR44733, Rrp46, Bka, CG14131, msd5, Tao, lncRNA:CR44713, Ndc1, CG34288,
CG6443, CR31822, CG14341, MYPT-75D, CG30380, Atac1, AgmNAT, CG32147, lncRNA:CR45352, U3-55K, Prp16, Ilp5, yellow-f2, GatA, CG11200, MBD-like, Ugt35A1, pre-mod(mdg4)-AD, Galphas, DCTN1-p150, S6k, CG18731, Su(z)12, mir-9379, CG8516,
tinc, dlp, GluProRS, Vha100-2, mir-4983, CG3529, lncRNA:CR45444, MED23, Polr2J, cid, plx, dor, apt, lncRNA:CR45958, CG34167, Trap1, CG10555, CG10019, foi, mus312, cyp33, asRNA:CR43425, AGO3, CG3939, CG17078,
Clamp, Srp14, roh, RnpS1, Elp2, mus101, CG11191, Tbh, CG7227, snu, Hem, lncRNA:CR43857, zetaTry, CG3651, trem, vib, CG4009, CG8026, Nsf2, CG13690, tal-2A, CG15097, TyrRII, Taf2, CG17327,
mir-34, Snx3, Rcc1, CG42245, Myb, FBgn0050456, asRNA:CR44981, CG12768, Vha26, Ts, FBgn0038341, IM33, CG5757, IFT57, Pop4, CG10257, RpL28, lncRNA:CR44680, unc-4, Spt, DIP-zeta, CG11755, skd, asRNA:CR43898, CG11334,
RpL31, asRNA:CR43812, Past1, ClC-b, CG13148, fal, RpS15, Ostgamma, CG14795, Or33b, sqh, RpS27A, Actbeta, Lrpprc2, Taf8, Arpc3A, Dlic, CG31109, CG17896, Syx8, CG6073, lncRNA:CR44743, Grip75, CG32163, by,
CG31460, MAN1, Gr97a, Dgp-1, CG34126, Den1, CG11858, tra, BBS1, CG42592, rho-6, asRNA:CR44976, lncRNA:CR44920, pps, CG11980, dnc, Rala, ValRS-m, Nup58, lncRNA:CR45900, pad, bug, Glyp, betaCOP, CG7720,
CG7824, CG9555, tRNA:Met-CAT-1-1, Hacd1, Sbds, PNKP, lncRNA:CR43053, cta, Fuca, lncRNA:CR31840, mt:tRNA:Leu-TAG, Abp1, lncRNA:CR44474, CG8399, CG15922, stai, lncRNA:CR44499, lncRNA:CR45333, CG8460, su(sable), Polr2B, mir-9377, TfIIEbeta, CG3430, CG18766,
snoRNA:Me28S-G3255a, CG5199, Efr, SAK, CG11756, lncRNA:CR45332, asRNA:CR43629, CG13919, CG3349, Afg3l2, Rcd1, Liprin-alpha, mir-4959, Sirup, Muc18B, eEFSec, tRNA:Asn-GTT-1-9, CG4049, Naa80, CG31230, spin, CAP, His4:CG31611, Ras64B, bib,
Sin3A, sgg, EcR, Non3, CG42287, Mybbp1A, ru, Sfxn2, lncRNA:CR46243, CG30472, spg, Khc-73, Vps39, CG15375, RpL17, CG11638, Zip99C, NijA, CG3902, PH4alphaEFB, Nle, CG14817, lncRNA:CR44511, cort, LIMK1,
Kdm3, Aasdh, Tailor, CG6701, Mical, CG10874, CG16952, CG15445, Aduk, CR43972, CG4452, WASp, CG10340, Pfas, lncRNA:CR30009, asRNA:CR45210, Obp56i, asRNA:CR45895, CG3407, lncRNA:CR44508, Grip, Polr1F, CG12499, lncRNA:CR43431, mir-4970,
mRpS34, asRNA:CR43243, asRNA:CR45366, Ufd4, CG15208, gce, CG43066, lncRNA:CR15061, Scp2, CG1265, NPF, CG6761, CG30485, AhcyL1, asRNA:CR44031, lncRNA:CR44068, vret, Pino, CG5800, CG11790, FBgn0285962, snoRNA:Psi28S-1232, stau, NetB, Arp3,
FBgn0037744, dlg1, Mcad, mRpL37, Lrp4, AMPKalpha, Pgant4, lncRNA:CR43144, CG8671, cn, Tlk, kdn, CG9632, Usp7, fs(1)N, ft, CG1951, CG13085, Cpr57A, CG17343, Taf10b, mRpL46, gish, NitFhit, tRNA:Ile-AAT-1-3,
LysRS, mre11, asRNA:CR43469, lncRNA:CR43337, EMC2A, GILT3, Aladin, Pbp49, CG12219, kin17, CG2224, EloC, CG6254, Scm, Gnmt, simj, Vha13, tkv, Sfp70A4, CG11807, CG10431, Porin2, Pex19, CG12895, snoRNA:Me28S-C3227a,
Pof, RpL23, asRNA:CR43609, CG32982, syd, CycY, Lamtor1, GstO2, Exo70, CG17359, mt:tRNA:Lys-CTT, Pbgs, poe, lncRNA:CR46111, asRNA:CR45141, sug, GLS, CG10139, Coq8, Cpr76Bc, Ac78C, Rap1, srw, CG7914, eEF1delta,
CG15211, Gga, Alg12, Ak6, Glyat, corolla, snRNA:U7, Madm, Uhg2, Prp18, SerRS, CG11180, lncRNA:CR46017, CG15020, drn, tRNA:Cys-GCA-1-1, CG11095, tRNA:Pro-CGG-2-3, Acp63F, CG2528, eRF1, CG32365, CG13398, CG18135, CG6805,
CG7685, CSN8, Bub1, Dus2, Lrr47, CG46311, Mccc1, AspRS, Secp43, CG11629, Ssu72, E23, Smu1, CG9062, lncRNA:CR43939, gammaTub37C, CG42518, CG14397, Cyt-b5, CG9864, Polr2I, Nap1, CG18368, CG4069, Seipin,
Pdxk, CG4712, Duba, Hasp, CG43335, CG31115, CNMa, Usp2, lncRNA:CR42859, CG4230, out, CG31337, PolI, CG18476, CG14339, asRNA:CR43614, CG11563, GstD11, Patronin, lncRNA:CR45670, dwg, Jupiter, Ldaf1, CG2065, Arpc2,
Cep97, CG5323, JYalpha, flw, sigmar, Tango10, Xpc, Ets97D, CG15771, CG6000, CG9386, CG32344, Aps, CG31224, lncRNA:CR43627, snoRNA:U3:9B, CG2930, CG14079, CG12299, CG31612, CG31140, CG4951, ppk25, Agps, mir-315,
lncRNA:CR45636, Syt14, snoRNA:gcl-a, brun, CG16787, CG11882, Polr2M, mir-982, CG13625, Nubpl, CG10365, snoRNA:Psi28S-3327a, CG13887, Sur-8, snRNA:U4:38AB, Sulf1, Fem-1, mir-275, lncRNA:roX1, Vha16-1, asRNA:CR44169, FBgn0030294, CG13067, Nup133, C1GalTA,
CG18599, CG9254, sloth1, CG7884, CG8915, mew, Vml, CG18301, Cam, CG31368, CG5026, lncRNA:CR44092, defl, CR43080, orb2, Ing3, CG34176, Not3, CG30094, CG18661, CG11839, prd1, slmb, lobo, Tim10,
tRNA:Ala-TGC-2-1, CR12842, Nse1, Gart, CG2225, LpR2, CG34302, CG4293, Rca1, DNAlig1, CG42795, CG3085, CG44242, Ir48c, CG14210, otk2, mgl, Veneno, ND-MNLL, CG14609, Fas3, CG14074, CG17839, snoRNA:CG31191-a, asRNA:CR44793,
CG9737, svr, CG41128, CG15120, l(3)72Dn, Ssdp, CG4594, CG8677, PPP1R15, CG17234, grsm, CG34200, shg, snoRNA:Psi18S-920, bru2, CG12849, tRNA:Asp-GTC-1-5, retn, nxf2, lncRNA:CR45624, Dcps, HmgD, CG17249, Fancl, CG10576,
CG9876, CG10126, Mst57Da, CG1575, RhoGAP18B, hep, MED8, CG13896, spen, DIP-kappa, Alp13, Polr2D, mt:tRNA:Gly-TCC, Nep4, Tim17b, OXA1L, hgo, CG8366, CG15022, nmd, CG16985, Gpat4, barc, atlas, CG12617,
CG11414, Tnpo-SR, Sxl, Nrx-1, gammaCOP, Tsen54, CG12084, CG3437, CG7655, lncRNA:CR45422, NUCB1, primo-1, CG15083, lbk, ksh, eEF1alpha1, CG1648, CG31650, CG16868, CG10927, CG4887, Atg6, imd, CG14439, PlexB,
FRG1, slp2, CG4596, CG33932, CG12078, Hex-A, Pp1alpha-96A, Rh50, FBgn0086060, mop, Spp, CG45085, RpS17, PIG-U, Snmp1, ago, Polr1E, CG31820, eIF2Bdelta, lncRNA:CR42646, MED27, CG1647, Taf11, SerT, Git,
lncRNA:CR43951, eco, AQP, Sos, Ripalpha, snoRNA:Psi28S-1180, CG5850, Fkbp14, FBgn0261014, H15, CG4210, Fur2, scaRNA:MeU5-G38, CG17544, CG2972, CG33474, lncRNA:CR44206, Mst84Dc, lncRNA:CR45503, CG11248, snoRNA:Psi28S-1175a, CG17977, CG15517, COX6B, Phs,
D2hgdh, CG6329, RpL7, cue, CG9667, CG11590, cN-IIIB, lncRNA:CR46337, CG5376, Axud1, CG10338, mir-14, mIF3, Debcl, c(3)G, Zw10, CtsL1, mRpL55, CR33319, esn, Gdh, grh, Ldh, gwl, Prx6c,
CG1835, CG1602, CG15535, tRNA:Val-TAC-1-2, CG15498, CG10433, CG34005, CG42497, CG42381, CG10470, CG12402, Ten-a, CG4741, alpha-Man-Ib, CG10809, CG6178, CG14135, CG15098, alphaTub84D, CG1492, D1, Arl4, Rtf1, mir-4973, Vlet,
CG9205, Mppe, CG33230, Cyp317a1, CG10195, Eaf, CG1421, tRNA:CR32123:Psi, Mal-A3, CG5521, nrv1, beat-VII, CG6908, CG31789, tRNA:Phe-GAA-1-8, zpg, Pex10, CG14483, CG11899, CR42546, egh, lncRNA:CR45201, CG9896, CG43680, drd,
v, nwk, lncRNA:CR44233, cerv, Vps20, CG2906, dgt3, CG9426, CG11122, vsg, CG11811, CG42380, lncRNA:CR44284, Gdap2, lncRNA:CR44209, CG14982, feo, CG16989, asRNA:CR42871, lncRNA:CR45221, Spn88Ea, CG32276, tRNA:Glu-CTC-1-1, CG1806, c12.2,
Ube3a, lncRNA:CR45630, Mdh2, gig, Pez, Rnp4F, snRNA:LU, CG8944, Apt1, CG13926, MrgBP, CG11007, Polr3A, gprs, CG42445, ana, Idgf2, Rpp14b, CG33792, CG1636, CG6470, xit, CG1231, ss, pyd3,
lncRNA:CR43704, snoRNA:Me18S-U1356b, TP53INP, CG4853, alpha-Spec, CG18508, Argk1, S-Lap8, smg, phtf, CG17364, CG13046, CG6707, bbx, dpr17, Pex6, CG9288, Tgi, lncRNA:CR46073, Lnk, CG1632, CG6005, CG10934, CG33272, Adsl,
Rae1, to, Nup93-2, dome, slif, whd, ND-51, CG11997, CG17019, CG15390, SoxN, Larp4B, l(1)G0004, hkb, CG11030, CG33995, ey, form3, CG42809, snRNA:U5:35D, CG31626, Sgf29, eIF4H2, lncRNA:CR43808, CG10164,
Arpc3B, nrv2, CG33725, side-IV, msn, Capr, CG15269, asRNA:CR44235, CG7607, CtBP, CG10324, meru, CG4619, Polr2F, s-cup, CG17562, Mocs2B, Dtg, p23, Cip4, fax, CG14383, CG14866, CG16888, Men,
Fis1, lncRNA:CR44091, CG10165, FBgn0264816, CG10492, FER, p38b, asRNA:CR17025, FBgn0036660, CG9948, CG33229, PCID2, nau, lncRNA:CR43654, Rcd4, mRpL49, tRNA:Cys-GCA-1-3, snoRNA:Psi28S-3308, Ald1, asRNA:CR45108, CG6340, CG30161, MFS18, DPCoAC, CG17636,
exex, CG15728, x16, Ufc1, CG13551, Cdk7, sll, CG11309, Phae1, Mapmodulin, G9a, DCP2, CG30096, SMC5, Su(var)2-10, CG15084, mlt, lncRNA:CR44605, CG5913, CG30050, CG9588, CG8043, CG13739, Abcd3, snoRNA:SC35-b,
CG5823, Pgm2a, lncRNA:CR44283, Gale, CG31381, snoRNA:Me28S-U2134a, CR33221, CG12477, Sarm, CG10445, CG8461, COX7A, CG42740, MtnA, dpy, CG11986, CG14968, CG11147, CG8613, Obp56f, Tsp, Or42a, Rap2l, CG30022, Pif2,
cas, Eno, CG43210, CG32647, Ppcdc, GstE10, Bcat, Xpac, lncRNA:CR43650, Larp7, CG13982, CG42649, Nplp1, asRNA:CR44512, CstF50, tRNA:Ser-TGA-1-1, temp, CG30344, fand, CG9147, lncRNA:CR46267, CG5250, cv, PICK1, Slik,
rush, CG17816, CG9095, gkt, asRNA:CR46104, CG3402, CG14245, Pdp1, amos, CG7222, NLaz, CG8778, CG11906, hiw, CG5056, CG14618, Chsy, CG8272, CtsL4, Gas41, CG6685, Pex11ab, Prosbeta4, Dlg5, 5-HT7,
snoRNA:Me28S-A2486, CG10383, Glys, TAF1B, CG45428, lncRNA:CR45677, rig, mt:ND1, Fkbp12, CG17982, CG30391, Rpn12, CG11920, lncRNA:CR44202, SCCRO3, Plod, CG13344, Tret1-1, aft, CG42319, AsnRS, Alp10, asRNA:CR45131, Snx1, CG1317,
PI31, Dera, CG13005, CG2865, asRNA:CR42254, Prosbeta3, pigs, lncRNA:CR44172, Sry-beta, COX5A, CG18048, osp, Ipk2, CG7974, Eb1, CG6118, lqf, IntS11, larp, Bug22, lncRNA:CR44945, Rnb, CG32983, disco, Lhr,
gb, MESR4, dve, AnxB11, Hsp68, pic, Hsp70Ba, Dbp21E2, lncRNA:CR44712, ABCB7, Idgf6, Ndfip, Gycalpha99B, Mettl5, lncRNA:CR45962, NTPase, Ugt302C1, lncRNA:CR43830, mura, CG7378, tRNA:Ile-AAT-1-8, Taf12, CG31999, bin3, CG9967,
Atg9, scu, lncRNA:CR45577, Catsup, cher, Pka-C1, INPP5E, Snap29, gammaSnap1, CG3176, Scsalpha1, CG32554, mir-4953, MRG15, CG4733, FBgn0264751, norpA, CG7330, Prp6, l(3)psg2, Dok, asRNA:CR44704, Csl4, mRpL41, FBgn0040237,
Spc105R, CG42272, CG42260, mRpS35, RpL32, fd59A, CG2712, CG43203, RIOK2, CG7879, lab, l(2)k09022, lncRNA:CR45975, Targ3, lncRNA:CR44762, lncRNA:CR45593, lncRNA:CR32553, mr, CG17047, Cyp304a1, CG4174, RpS19a, CG5946, Aldh-III, mir-998,
CG11699, CG12986, CG1299, lncRNA:CR32658, CG4645, Tpc1, D, asun, Crag, phyl, CG7611, Pef, scramb2, lncRNA:CR45899, CG11658, Dis3, Elp1, Pif1B, CG13970, Acsx2, RpL5, Nca, Cpr47Ef, CG9265, Mtk,
Arl8, Moca-cyp, CG10948, AstC-R1, CG14174, POLDIP2, Irk3, nyo, asRNA:CR44996, Nop56, CG42340, CG34140, snoRNA:185, Fmr1, EloA, Cdc5, lncRNA:CR45741, asRNA:CR45806, CG44624, Idh, IleRS, stc, CG42694, CG15082, Rbbp5,
tRNA:Ala-AGC-2-8, CG33158, dock, Ir52a, Vha16-4, lncRNA:CR45279, CG17233, Ric, kud, Srp54, rin, snoRNA:Or-aca2, CG8541, RpS21, NK7.1, Pi4KIIalpha, FBgn0014002, FLASH, snoRNA:Psi18S-1377c, lz, Charon, Xrp1, CG5781, msl-2, CalpB,
Naprt, lncRNA:CR45641, CG9213, lncRNA:CR45997, CG6421, Elys, ph-p, Adss, sau, CG8197, gsb, lncRNA:CR44549, CG2765, Hsc70-3, gsb-n, caup, mRpL12, mt:tRNA:Thr-TGT, RpL24, Amph, mRpS17, CG6893, CG15073, bisc, Gp150,
Trim9, Tdrd3, fliI, CG15877, CheB74a, Synj, CG15743, Hers, CG7322, Sar1, Cpr72Ea, LBR, CG5021, Mad1, EMC6, lncRNA:CR45656, Sse, FBgn0265180, lncRNA:CR46094, Lsm10, CG10357, TfIIS, pall, Mnr, CG17928,
Fen1, CG11686, Btnd, lncRNA:CR44991, CG17294, arm, CG7246, CG15093, CG8578, CG6295, EMRE, brv3, CG6015, Ntf-2, Cyp40, CG33306, fray, fs(1)Yb, CG3740, Rcd5, Jhbp14, Prp40, tamo, CG12375, Svil,
CG40485, nac, CG14572, alpha-Catr, su(Hw), CG6479, pre-mod(mdg4)-L, CG9674, a6, lncRNA:CR45169, lncRNA:CR46006, CG31869, sncRNA:CR43603, kz, CG14315, CG7379, p115, lncRNA:CR43911, Mcr, Fer2LCH, Hou, Mlf, CG42239, CG7065, CG33695,
put, VepD, snoRNA:Me18S-C1968, lncRNA:CR45973, CG5773, l(3)neo38, asRNA:CR31084, CG13891, cuff, CG7376, tHMG1, CG18273, CR33498, sev, mRpL38, Drat, ninaB, Dcr-2, lncRNA:CR45193, Nup214, pes, Lrt, Ice1, CG14104, btd,
Dlish, I-2, PheRS-m, pre-mod(mdg4)-N, CG5104, CG14545, zld, CG8237, krz, Strip, en, CG43449, CG14762, Kcmf1, CG6508, CR43734, Polr3E, CG4098, IPIP, asRNA:CR44062, CG4949, ATbp, Jabba, Pits, CG15160,
CASK, Ptp4E, kune, stg, Ccdc39, Kif3C, CG7963, RFeSP, asRNA:CR45612, LSm-4, CG15602, SecS, CG42269, CR45458, stac, CG3655, lncRNA:CR45660, Det, Psf3, mip120, CG8209, Golgin245, Tl, lncRNA:CR44814, Nplp4,
mir-4914, CG4630, Fer3, lncRNA:CR46014, luna, Mkrn1, Srrm1, Atg18a, CG4577, CG9399, CG11333, Cyp9f2, wake, CG1233, CG4119, asRNA:CR45912, kis, GstE7, lncRNA:CR45591, CG1737, nuf, MESR3, tRNA:Ser-TGA-2-1, CG44290, snRNA:U12,
ihog, CG32512, Ssb-c31a, CG6654, Bace, CG34308, Sys1, RabX5, mir-4974, CG31704, CG5003, Surf4, Ser12, CG31463, Tip60, CG5217, Usp14, CG17486, CG10418, Nop17l, DCTN3-p24, tRNA:iMet-CAT-1-4, CG4456, Vps11, lncRNA:CR45610,
Mbs, Hmx, CG15533, lncRNA:CR44531, Ns4, CG8321, Ugt303B3, asRNA:CR43466, RpL29, raskol, CG8785, CG7016, AGO1, Alg14, ATPsynD, CG9154, CG4815, snoRNA:Me28S-G980, Orc3, FBgn0058178, CG8281, Cyp12b2, Sfp26Ad, CG42232, CR12798,
ppl, CG5087, Uvrag, lncRNA:CR44481, CG34229, Fas1, CG8379, CG46042, CG17271, CG11601, CG30010, CG4860, CHKov1, Thor, CG6484, CG6006, CG2211, Pcf11, olf186-M, lncRNA:CR45573, elav, CG34248, CG10077, CG9471, Crtc,
CG7544, Nipsnap, lncRNA:CR44786, Cpr67Fb, fuss, Lim3, lncRNA:CR45539, mei-38, enc, CG42306, CG17807, Balat, DUBAI, Elp3, comm3, CG42741, lncRNA:CR45328, CG34225, Tfb4, lncRNA:CR44974, Proc, TM9SF3, CG3107, CG6891, SmD1,
CG33941, px, Idgf1, CG42488, Treh, egr, CG32280, indra, BBIP1, snRNP-U1-70K, Cht8, Upf2, CG31265, CG33774, CG1116, spel1, Ttc26, Ahcy, Dad, Mur2B, FBgn0037010, Ankrd49, Manf, asRNA:CR45874, Atf6,
otp, E(spl)m8-HLH, CG7950, Klp98A, Ziz, CG33170, His-Psi:CR33805, CG3808, CG6125, Jhe, Nubp1, asRNA:CR45468, asRNA:CR43889, Kdm4B, Nup98-96, snk, Mettl2, RpS14a, CG31698, CG34138, sif, Blos1, lncRNA:CR33987, Polr3C, CG1663,
GluRS-m, CG13227, CG33095, sax, CG42857, sim, Mtr4, shop, asRNA:CR44972, mxc, Klc, lncRNA:CR44537, CG8839, X11Lbeta, CR45391, udd, Spn28Db, car, GNBP3, CG8079, CG9849, Vps52, NtR, ng1, Pvf1,
CG5849, capu, CR33629, elgi, CG1983, GstE2, JIL-1, CG9123, Su(fu), Hsp60A, Cht11, Ank, CG12159, mir-954, CycB, CCHa2, CG18507, snoRNA:Psi28S-2566, Gp93, CG2608, asRNA:CR44160, Src64B, Regnase-1, asRNA:CR46033, CG17105,
Tango5, CadN, flfl, Polr2E, CG2701, lncRNA:CR45717, Uba5, FBgn0266441, smp-30, ssx, disco-r, Dbx, lncRNA:CR43943, anne, CG34313, CG9515, CG43783, bon, CG31523, CG5181, CG8858, frj, CG12795, XNP, Nhe1,
wit, side-V, ppan, CG1307, CG14244, Prx4, CG4036, Chd3, ovm, cbc, ara, tws, Noc1, CG13004, CG13038, mir-4962, glu, nonC, sip1, sinu, Ca-alpha1T, Irk2, Scr, Eip78C, Arl2,
lncRNA:CR45432, CG11112, lncRNA:CR45274, Lgr1, Fdx1, CG3581, lncRNA:CR44056, CG40191, ast, stl, RNaseX25, Art4, alph, CG9467, lncRNA:CR45347, CG16890, Coq7, BHD, snoRNA:Me28S-G3253, CG5196, Ddx56, f-cup, Mer, PIG-H, CG2247,
Cdc14, Dhit, Cdk5alpha, TH1, lncRNA:CR45522, l(3)76BDm, inaE, amrt, nerfin-2, CG43102, lncRNA:CR43639, lncRNA:CR43963, CG17985, Polr1H, Patr-1, slp1, CG5916, stmA, cav, upSET, Pex12, Adk2, CG43902, CG3527, CG9269,
CG6683, CG5664, CG5721, FBgn0082953, AsnRS-m, CG30487, CG7432, Cubn2, HnRNP-K, upd2, pre-mod(mdg4)-I, Oli, drosha, Oseg6, lncRNA:CR43686, CG2145, lncRNA:CR45638, CG13599, CG33557, Polr2H, rno, Cda5, spoon, asRNA:CR46067, AIMP1,
LanB1, CG33228, E2f1, CG1971, CG17652, PGRP-LA, Coq6, mei-41, Nrx-IV, Rlip, CG7255, lncRNA:CR44413, mir-263b, tRNA:Pro-TGG-1-2, p120ctn, HEATR2, RpL4, CG44094, tej, CG11788, Spec2

Factor: Pc (Polycomb)
